# positive regulation of D-glucose transmembrane transport

Organism: Aspergillus nidulans FGSC A4
Source: Gene Ontology annotations
Aspect: biological process
Evidence codes: IEA electronic annotation

Any process that increases the frequency, rate or extent of glucose transport across a membrane. Glucose transport is the directed movement of the hexose monosaccharide glucose into, out of or within a cell, or between cells, by means of some agent such as a transporter or pore.

Genes annotated directly (2):
- ANIA_00226 (putative ubiquitin conjugating enzyme (UbcC)): involved in, IEA
- skpA (SCF ubiquitin ligase subunit skpA): involved in, IEA

Identifier: GO:0010828
Synonyms: positive regulation of glucose transmembrane transport
Parent terms: is a regulation of D-glucose transmembrane transport; is a positive regulation of transmembrane transport
Regulates: positively regulates D-glucose transmembrane transport
